microRNA set: negative regulation of dendritic cell antigen processing and presentation (GO:0002605)
Species: Mus musculus
Database: miEAA, GO Annotations indirect mature

microRNAs (10):
mmu-miR-532-5p, mmu-let-7b-5p, mmu-miR-221-3p, mmu-miR-222-3p, mmu-miR-684, mmu-let-7e-5p, mmu-miR-204-5p, mmu-miR-1928, mmu-miR-199a-5p, mmu-miR-211-5p
